Organism: Homo sapiens
Source: KEA3, PhosD.All library
Content: substrates predicted by PhosD

Predicted substrates (7):
- EZR (ezrin)
- PHLPP2 (PH domain and leucine rich repeat protein phosphatase 2)
- RDX (radixin)
- ROCK1 (Rho associated coiled-coil containing protein kinase 1)
- NF2 (NF2, moesin-ezrin-radixin like (MERLIN) tumor suppressor)
- MSN (moesin)
- PTK2 (protein tyrosine kinase 2)

Kinase: STK26 (serine/threonine kinase 26)
